Prostaglandin G/H synthase (COX)
Therapeutic Target Database, successful target

Gene: PTGS1; PTGS2
Synonyms: Prostaglandin-endoperoxide synthase; Prostaglandin H2 synthase; PHS; PGHS; PGH synthase; Cyclooxygenase; COX
Class: Paired donor oxygen oxidoreductase
Function: Converts arachidonate to prostaglandin H2 (PGH2), a committed step in prostanoid synthesis. PTGS1 is involved in the constitutive production of prostanoids in particular in the stomach and platelets. It is a key step in the generation of prostaglandins in gastric epithelial cells  and the generation of thromboxane A2 (TXA2) in platelets. PTGS2 is constitutively expressed in some tissues in physiological conditions, such as the endothelium, kidney and brain, and in pathological conditions, such as in cancer. PTGS2 is responsible for production of inflammatory prostaglandins. Up-regulation of PTGS2 is also associated with increased cell adhesion, phenotypic changes, resistance to apoptosis and tumor angiogenesis.

Drugs by highest clinical status
Approved: Morniflumate (modulator); Nepafenac (inhibitor); Fenoprofen (inhibitor); Dexibuprofen (modulator); Ampiroxicam (modulator); Meclofenamic acid (inhibitor); Ketorolac (inhibitor); Asasantin (inhibitor); Icosapent (binder); Loxoprofen gel (inhibitor); Oxaprozin (inhibitor); Fosfosal (modulator); Amtolmetin guacil (modulator); Aceclofenac (modulator); Diclofenac (modulator); Lornoxicam (modulator); Pelubiprofen (modulator); Felbinac (modulator); Aspirin (inhibitor); Acetaminophen (inhibitor)
Phase 3: K-103-IP (modulator); Naproxcinod (modulator)
Phase 2: NCX-4016 (inhibitor); NCX 1022 (modulator); TZI-41078 (modulator); BN82451 (inhibitor)
Phase 1: 4-aminosalicylate sodium (modulator); SKF-105809 (modulator)
Withdrawn from market: Droxicam (modulator); Zomepirac (modulator)
Discontinued in Preregistration: Bermoprofen (modulator); Pirazolac (modulator)
Discontinued in Phase 3: KC-764 (modulator)
Discontinued in Phase 2: NCX-701 (modulator); Benzydamine (inhibitor); FS-205-397 (modulator); D-7193 (modulator); PSD-508 (inhibitor)
Discontinued in Phase 1: D-1367 (modulator); Eltenac (modulator); F-11105 (inhibitor)
Terminated: NMI-1182 (inhibitor); S-14080 (modulator); E-5110 (modulator); Florifenine (modulator); RP-66364 (modulator); WY-28342 (modulator)
